hsa-miR-548b-3p
Homo sapiens, Harmonizome dataset MiRTarBase microRNA Targets

Link: http://mirtarbase.mbc.nctu.edu.tw/php/detail.php?mirtid=MIRT016231
Set type: microRNA
Association: target gene-microRNA associations from low-throughput or high-throughput microRNA targeting studies
Measurement: association by data aggregation

Genes (23):
- KCTD20 (potassium channel tetramerization domain containing 20)
- ZBTB39 (zinc finger and BTB domain containing 39)
- ZBTB18 (zinc finger and BTB domain containing 18)
- PATJ (PATJ crumbs cell polarity complex component)
- SATB1 (SATB homeobox 1)
- COX7A2 (cytochrome c oxidase subunit 7A2)
- RER1 (retention in endoplasmic reticulum sorting receptor 1)
- ZBTB21 (zinc finger and BTB domain containing 21)
- TMEM167A (transmembrane protein 167A)
- TLE4 (TLE family member 4, transcriptional corepressor)
- FAT2 (FAT atypical cadherin 2)
- CD46 (CD46 molecule)
- AREL1 (apoptosis resistant E3 ubiquitin protein ligase 1)
- TET3 (tet methylcytosine dioxygenase 3)
- FRS2 (fibroblast growth factor receptor substrate 2)
- TST (thiosulfate sulfurtransferase)
- CLCN3 (Cl-/H+ antiporter 3)
- SNRNP200 (small nuclear ribonucleoprotein U5 subunit 200)
- NBEA (neurobeachin)
- AKAP11 (A-kinase anchoring protein 11)
- SPRTN (SprT-like N-terminal domain)
- SLC25A44 (solute carrier family 25 member 44)
- PRC1 (protein regulator of cytokinesis 1)
